alkenylglycerophosphocholine hydrolase activity
Caenorhabditis elegans, Gene Ontology annotations

Catalysis of the reaction: H2O + 1-(1-alkenyl)-sn-glycero-3-phosphocholine = L-1-glycero-3-phosphocholine + an aldehyde.

Identifier: GO:0047408
Parent terms: is a ether hydrolase activity
Aspect: molecular function
Evidence codes: IEA electronic annotation

Genes annotated directly (1):
- M176.4 (lysoplasmalogenase): enables, IEA
